GO term: UDP-galactose transmembrane transporter activity
Species: Xenopus tropicalis
Database: Gene Ontology annotations
Description: Enables the transfer of a UDP-galactose from one side of a membrane to the other. UDP-galactose is a substance composed of galactose in glycosidic linkage with uridine diphosphate.
Identifier: GO:0005459
Parent terms: is a pyrimidine nucleotide-sugar transmembrane transporter activity
Aspect: molecular function
Evidence codes: IBA biological aspect of ancestor

Genes annotated directly: enables, IBA (4):
- slc35a2 (solute carrier family 35 member A2)
- slc35a3 (solute carrier family 35 (UDP-N-acetylglucosamine (UDP-GlcNAc) transporter), member A3, gene 1)
- slc35a3.2 (solute carrier family 35 (UDP-N-acetylglucosamine (UDP-GlcNAc) transporter), member A3, gene 2)
- slc35b1 (solute carrier family 35 member B1)
